# CUGUAGU

Organism: Homo sapiens
Source: miEAA, miRBase Seed family mature

microRNAs (1):
hsa-miR-20b-3p
